GO term: positive regulation of satellite cell activation involved in skeletal muscle regeneration
Species: Homo sapiens
Database: Gene Ontology annotations
Description: Any process that activates, maintains or increases the frequency, rate or extent of activation of satellite cell involved in skeletal muscle regeneration. The activation of satellite cell is the process that initiates satellite cell division by causing it to move from quiescence to the G1 stage of the cell cycle. The cell swells and there are a number of other small changes. The cells then start to divide. Following cell division the cells will differentiate.
Identifier: GO:0014718
Parent terms: is a regulation of satellite cell activation involved in skeletal muscle regeneration; is a positive regulation of skeletal muscle tissue regeneration; is a positive regulation of cell activation
Regulates: positively regulates satellite cell activation involved in skeletal muscle regeneration
Aspect: biological process
Evidence codes: IEA electronic annotation; ISS sequence or structural similarity

Genes annotated directly (2):
- CAPN3 (calpain 3): involved in, ISS; IEA
- SOX15 (SRY-box transcription factor 15): involved in, IEA; ISS PMID:17363903
